Disease: prostate disease
Species: Danio rerio
Database: Alliance of Genome Resources disease annotations
Description: Pathological processes involving the PROSTATE or its component tissues.
Identifier: DOID:47
Synonyms: prostatic disease; prostatic diseases
Parent terms: is a male reproductive system disease
Child terms with annotated genes: prostatic hypertrophy (34); prostatitis (16); Prostatic Neoplasms (485)
Further genes annotated only to more specific terms: 453
Evidence codes: IEA electronic annotation

Associated genes (60):
- acvr2aa (activin A receptor type 2Aa): implicated via orthology, IEA based on ACVR2A (Hsa)
- acvr2ab (activin A receptor type 2Ab): implicated via orthology, IEA based on ACVR2A (Hsa)
- amacr (alpha-methylacyl-CoA racemase): marker via orthology, IEA based on AMACR (Hsa)
- apex1 (apurinic/apyrimidinic endodeoxyribonuclease 1): implicated via orthology, IEA based on APEX1 (Hsa) | marker via orthology, IEA based on APEX1 (Hsa)
- areg (amphiregulin): marker via orthology, IEA based on AREG (Hsa)
- atm (ATM serine/threonine kinase): marker via orthology, IEA based on ATM (Hsa)
- aurka (aurora kinase A): marker via orthology, IEA based on AURKA (Hsa)
- aurkb (aurora kinase B): marker via orthology, IEA based on AURKB (Hsa)
- bsg (basigin): implicated via orthology, IEA based on BSG (Hsa)
- btg2 (BTG anti-proliferation factor 2): marker via orthology, IEA based on BTG2 (Hsa)
- carm1 (coactivator associated arginine methyltransferase 1): marker via orthology, IEA based on CARM1 (Hsa)
- cdk1 (cyclin dependent kinase 1): implicated via orthology, IEA based on CDK1 (Hsa)
- cdkn1ba (cyclin dependent kinase inhibitor 1Ba): marker via orthology, IEA based on CDKN1B (Hsa)
- cdkn1bb (cyclin dependent kinase inhibitor 1Bb): marker via orthology, IEA based on CDKN1B (Hsa)
- csf1ra (colony stimulating factor 1 receptor, a): marker via orthology, IEA based on CSF1R (Hsa)
- csf1rb (colony stimulating factor 1 receptor, b): marker via orthology, IEA based on CSF1R (Hsa)
- esr2a (estrogen receptor 2a): marker via orthology, IEA based on ESR2 (Hsa)
- esr2b (estrogen receptor 2b): marker via orthology, IEA based on ESR2 (Hsa)
- fgf6a (fibroblast growth factor 6a): marker via orthology, IEA based on FGF6 (Hsa)
- fgf6b (fibroblast growth factor 6b): marker via orthology, IEA based on FGF6 (Hsa)
- fgf8a (fibroblast growth factor 8a): marker via orthology, IEA based on FGF8 (Hsa)
- fgf8b (fibroblast growth factor 8b): marker via orthology, IEA based on FGF8 (Hsa)
- flt1 (fms related receptor tyrosine kinase 1): marker via orthology, IEA based on FLT1 (Hsa)
- fzd4 (frizzled class receptor 4): marker via orthology, IEA based on FZD4 (Hsa)
- hdac1 (histone deacetylase 1): marker via orthology, IEA based on HDAC1 (Hsa)
- igf1 (insulin like growth factor 1): marker via orthology, IEA based on Igf1 (Rno)
- insra (insulin receptor a): marker via orthology, IEA based on INSR (Hsa)
- insrb (insulin receptor b): marker via orthology, IEA based on INSR (Hsa)
- jun (Jun proto-oncogene, AP-1 transcription factor subunit): marker via orthology, IEA based on JUN (Hsa) | implicated via orthology, IEA based on JUN (Hsa)
- kat5a (lysine acetyltransferase 5a): marker via orthology, IEA based on KAT5 (Hsa)
- kat5b (lysine acetyltransferase 5b): marker via orthology, IEA based on KAT5 (Hsa)
- mad1l1 (mitotic arrest deficient 1 like 1): implicated via orthology, IEA based on MAD1L1 (Hsa)
- manf (mesencephalic astrocyte-derived neurotrophic factor): implicated via orthology, IEA based on MANF (Hsa)
- map2k4a (mitogen-activated protein kinase kinase 4a): marker via orthology, IEA based on MAP2K4 (Hsa)
- map2k4b (mitogen-activated protein kinase kinase 4b): marker via orthology, IEA based on MAP2K4 (Hsa)
- map2k6 (mitogen-activated protein kinase kinase 6): implicated via orthology, IEA based on MAP2K6 (Hsa)
- map2k7 (mitogen-activated protein kinase kinase 7): marker via orthology, IEA based on MAP2K7 (Hsa)
- map3k7 (mitogen-activated protein kinase kinase kinase 7): implicated via orthology, IEA based on MAP3K7 (Hsa)
- phb1 (prohibitin 1): marker via orthology, IEA based on PHB1 (Hsa)
- prss1 (serine protease 1): marker via orthology, IEA based on PRSS2 (Hsa)
- prss60.3 (serine protease 60.3): marker via orthology, IEA based on PRSS8 (Hsa)
- ptgs2a (prostaglandin-endoperoxide synthase 2a): marker via orthology, IEA based on PTGS2 (Hsa) | implicated via orthology, IEA based on PTGS2 (Hsa)
- ptgs2b (prostaglandin-endoperoxide synthase 2b): implicated via orthology, IEA based on PTGS2 (Hsa) | marker via orthology, IEA based on PTGS2 (Hsa)
- rela (RELA proto-oncogene, NF-kB subunit a): marker via orthology, IEA based on RELA (Hsa)
- rxraa (retinoid X receptor, alpha a): marker via orthology, IEA based on Rxra (Rno)
- rxrab (retinoid x receptor, alpha b): marker via orthology, IEA based on Rxra (Rno)
- serpinf1 (serpin peptidase inhibitor, clade F (alpha-2 antiplasmin, pigment epithelium derived factor), member 1): implicated via orthology, IEA based on SERPINF1 (Hsa)
- slc30a4 (solute carrier family 30 member 4): marker via orthology, IEA based on SLC30A4 (Hsa)
- smad4a (SMAD family member 4a): marker via orthology, IEA based on SMAD4 (Hsa)
- smad4b (SMAD family member 4b): marker via orthology, IEA based on SMAD4 (Hsa)
- sod2 (superoxide dismutase 2, mitochondrial): implicated via orthology, IEA based on SOD2 (Hsa)
- st14a (ST14 transmembrane serine protease matriptase a): marker via orthology, IEA based on ST14 (Hsa)
- st14b (ST14 transmembrane serine protease matriptase b): marker via orthology, IEA based on ST14 (Hsa)
- timp4.1 (TIMP metallopeptidase inhibitor 4, tandem duplicate 1): marker via orthology, IEA based on TIMP4 (Hsa)
- timp4.2 (TIMP metallopeptidase inhibitor 4, tandem duplicate 2): marker via orthology, IEA based on TIMP4 (Hsa)
- timp4.3 (TIMP metallopeptidase inhibitor 4, tandem duplicate 3): marker via orthology, IEA based on TIMP4 (Hsa)
- tp63 (tumor protein p63): marker via orthology, IEA based on TP63 (Hsa)
- wnt11 (wingless-type MMTV integration site family, member 11): marker via orthology, IEA based on WNT11 (Hsa)
- wnt11f2 (wnt 11, family member 2): marker via orthology, IEA based on WNT11 (Hsa)
- zgc:92313 (zgc:92313): marker via orthology, IEA based on PRSS8 (Hsa)
